Organism: Danio rerio
Source: Alliance of Genome Resources disease annotations
Evidence codes: IEA electronic annotation

Associated genes (5):
- ace (angiotensin I converting enzyme (peptidyl-dipeptidase A) 1): implicated via orthology, IEA based on ACE (Hsa)
- cd28 (CD28 molecule): marker via orthology, IEA based on CTLA4 (Hsa)
- tnfa (tumor necrosis factor a (TNF superfamily, member 2)): marker via orthology, IEA based on TNF (Hsa)
- tnfb (tumor necrosis factor b (TNF superfamily, member 2)): marker via orthology, IEA based on TNF (Hsa)
- xrcc1 (X-ray repair complementing 1): implicated via orthology, IEA based on XRCC1 (Hsa)

Disease: hepatitis A
A viral hepatitis that results in inflammation located in liver, has material basis in Hepatitis A virus (Hepatovirus ahepa), which is transmitted by ingestion of contaminated food or water, or transmitted by direct contact with an infected person. The infection has symptom fever, has symptom fatigue, has symptom loss of appetite, has symptom nausea, has symptom vomiting, has symptom abdominal pain, has symptom clay-colored bowel movements, has symptom joint pain, and has symptom jaundice.
Identifier: DOID:12549
Synonyms: infectious hepatitis; viral hepatitis A; viral hepatitis, type A
Parent terms: is a Enterovirus Infections; is a Human Viral Hepatitis
